# Congenital absence of thymus

Organism: Homo sapiens
Source: DisGeNET, all sources
Class: Congenital Abnormality

Score 0.1 to 0.3 (4):
- FOXN1 (forkhead box N1)
- ADA (adenosine deaminase)
- TBX2 (T-box transcription factor 2)
- DCLRE1C (DNA cross-link repair 1C)

Score below 0.1, mostly text-mined (2):
- CHD7 (chromodomain helicase DNA binding protein 7)
- NKX2-6 (NK2 homeobox 6)

UMLS: C0685894
